microRNA family: miR-489-3p
Species: Homo sapiens
Database: TargetScan Human 7.2
Method: predicted from conserved seed matches in 3' UTRs; 8mer sites are usually the strongest, then 7mer-m8 and 7mer-A1

Predicted targets whose best site is 7mer-a1 (102):
- AC011897.1
- ACVR1C (activin A receptor type 1C)
- AHSA2P (activator of HSP90 ATPase homolog 2, pseudogene)
- AKT3 (AKT serine/threonine kinase 3)
- ANGEL2 (angel homolog 2)
- BDNF (brain derived neurotrophic factor)
- BIRC6 (baculoviral IAP repeat containing 6)
- C12orf42 (chromosome 12 open reading frame 42)
- CALM1 (calmodulin 1)
- CBX5 (chromobox 5)
- CDC73 (cell division cycle 73)
- CDH8 (cadherin 8)
- CHD1 (chromodomain helicase DNA binding protein 1)
- CITED2 (Cbp/p300 interacting transactivator with ED-rich tail 2)
- COPS2 (COP9 signalosome subunit 2)
- CPE (carboxypeptidase E)
- CSNK1G1 (casein kinase 1 gamma 1)
- DCUN1D1 (defective in cullin neddylation 1 domain containing 1)
- DGKE (diacylglycerol kinase epsilon)
- DLX1 (distal-less homeobox 1)
- DNAJC6 (DnaJ heat shock protein family (Hsp40) member C6)
- DNM3 (dynamin 3)
- EEF1AKMT3 (EEF1A lysine methyltransferase 3)
- ELAPOR2 (endosome-lysosome associated apoptosis and autophagy regulator family member 2)
- F11R (F11 receptor)
- FASLG (Fas ligand)
- FBXW7 (F-box and WD repeat domain containing 7)
- FNIP1 (folliculin interacting protein 1)
- FRMD3 (FERM domain containing 3)
- FRMD4A (FERM domain containing 4A)
- GLI3 (GLI family zinc finger 3)
- GLIS3 (GLIS family zinc finger 3)
- GMEB1 (glucocorticoid modulatory element binding protein 1)
- GNAL (G protein subunit alpha L)
- GPR22 (G protein-coupled receptor 22)
- GUCY1A2 (guanylate cyclase 1 soluble subunit alpha 2)
- HAS2 (hyaluronan synthase 2)
- HDAC2 (histone deacetylase 2)
- HECW1 (HECT, C2 and WW domain containing E3 ubiquitin protein ligase 1)
- HMGN2 (high mobility group nucleosomal binding domain 2)
- HNRNPC (heterogeneous nuclear ribonucleoprotein C)
- HOXD11 (homeobox D11)
- HPSE2 (heparanase 2 (inactive))
- IMPACT (impact RWD domain protein)
- INHBA (inhibin subunit beta A)
- JAKMIP2 (janus kinase and microtubule interacting protein 2)
- KANK4 (KN motif and ankyrin repeat domains 4)
- KIAA1549 (KIAA1549)
- KLF3 (KLF transcription factor 3)
- KLHL32 (kelch like family member 32)
- KMT2A (lysine methyltransferase 2A)
- KPNA6 (karyopherin subunit alpha 6)
- LHX6 (LIM homeobox 6)
- LRATD1 (LRAT domain containing 1)
- MAPK8 (mitogen-activated protein kinase 8)
- MATR3 (matrin 3)
- MRRF (mitochondrial ribosome recycling factor)
- MTX3 (metaxin 3)
- MYCBP2 (MYC binding protein 2)
- MZT1 (mitotic spindle organizing protein 1)
- NAA50 (N-alpha-acetyltransferase 50, NatE catalytic subunit)
- NACC2 (NACC family member 2)
- NPEPPS (aminopeptidase puromycin sensitive)
- OPCML (opioid binding protein/cell adhesion molecule like)
- PARD6B (par-6 family cell polarity regulator beta)
- PAX6 (paired box 6)
- PDE11A (phosphodiesterase 11A)
- PEX2 (peroxisomal biogenesis factor 2)
- PITX2 (paired like homeodomain 2)
- PKP4 (plakophilin 4)
- PSME3 (proteasome activator subunit 3)
- PSMF1 (proteasome inhibitor subunit 1)
- RANBP9 (RAN binding protein 9)
- RELCH (RAB11 binding and LisH domain, coiled-coil and HEAT repeat containing)
- RESF1 (retroelement silencing factor 1)
- RORA (RAR related orphan receptor A)
- RORB (RAR related orphan receptor B)
- RSBN1 (round spermatid basic protein 1)
- RYBP (RING1 and YY1 binding protein)
- SIM1 (SIM bHLH transcription factor 1)
- SKIDA1 (SKI/DACH domain containing 1)
- SLC41A1 (solute carrier family 41 member 1)
- SMURF1 (SMAD specific E3 ubiquitin protein ligase 1)
- SNAP25 (synaptosome associated protein 25)
- SOX4 (SRY-box transcription factor 4)
- SOX6 (SRY-box transcription factor 6)
- SP9 (Sp9 transcription factor)
- TBX4 (T-box transcription factor 4)
- TDP1 (tyrosyl-DNA phosphodiesterase 1)
- TENM1 (teneurin transmembrane protein 1)
- TMEM106B (transmembrane protein 106B)
- TSC1 (TSC complex subunit 1)
- TTLL7 (tubulin tyrosine ligase like 7)
- UBE2D3 (ubiquitin conjugating enzyme E2 D3)
- UBE2W (ubiquitin conjugating enzyme E2 W)
- USP4 (ubiquitin specific peptidase 4)
- USP46 (ubiquitin specific peptidase 46)
- USP48 (ubiquitin specific peptidase 48)
- VAV3 (vav guanine nucleotide exchange factor 3)
- WDR26 (WD repeat domain 26)
- YME1L1 (YME1 like 1 ATPase)
- ZCCHC14 (zinc finger CCHC-type containing 14)

Predicted targets whose best site is 7mer-m8 (157):
SEMA6A, FEM1B, CLOCK, KCNN2, ABHD10, B4GALT3, JAG1, LCOR, IMPA1, SYTL5, TPT1, DIAPH1, TLK1, XKR4, PDE1B, EMC7, STC2, DCPS, TLR4, SOX12, ATRX, CLCN6, NT5C1A, GLIPR2, TAOK1,
ZMYND8, EFR3A, TGFBI, TRPA1, OSTF1, SUPT7L, SGPL1, TEX38, MAPK14, SHOC2, RAB3IP, NIPBL, ESS2, DSEL, ATP5PB, ADCYAP1R1, ERGIC1, CALCOCO1, LURAP1, IGSF6, ERGIC2, SLIT3, AC107021.1, CSRNP3, NUFIP2,
VGLL2, KLHL28, LIPT2, GRIA4, VAPB, DSE, PTPN11, CPEB3, SPATS2L, CCAR1, SUSD6, MNS1, TLN2, PACRG, MOB1B, PGP, MAN2A1, TMEM35A, GLDN, RPRD2, MXI1, NR4A3, SYT14, RAN, CACNG3,
COQ10B, RAB1A, NRIP1, NOL6, TWIST1, PLEKHM3, PARM1, CHD9, MAGI3, LINC03122, VAPA, ITGB3, RSRC2, LIPH, SHISA7, UBE2I, PAK5, HELLS, RANBP6, ZNF24, CDC7, MAD2L1, TSC22D2, YPEL5, VPS53,
MAPRE2, TMEM260, ZBTB20, TIMP2, KCND3, ELAVL4, NFIL3, WRN, MYPN, TTC39C, SZRD1, PRICKLE2, SRSF1, CCDC180, C5orf24, IPO7, HSPA13, NOVA2, AKIRIN2, BLTP3B, EMC10, TMEM64, PDS5A, RAB3A, CADM2,
RIPOR2, HAPSTR1, LIN7C, S1PR1, IPO5, ITPK1, FZD3, CAPN5, SCN2A, RBMS1, CELF2, KATNAL2, TAB1, NGLY1, SNX19, LIMD1, SHC4, PPP1CB, PPP1R12B, SMARCC2, LINC01460, CACNA1D, IRAG1, LRRC40, TLE4,
DYRK3, BEND4, NUP37, EFNA5, PRR29, SLC7A11, SPIN1

Predicted targets whose best site is 8mer (70):
ARFGEF2 ATXN7L3B C14orf119 CCDC149 CDH7 CEP41 CLVS2 CRK CTDSPL2 CWC25 DBNL DCC DELE1 DNAJC13 DNMT3A DST EI24 ELP4 ETNK1 EYA1 FAM117B FBXO40 FLNB GRIK2 HBEGF
HRH4 HS6ST3 INSR KCNK5 LONRF2 LRRC4 MAP3K2 MMP16 MSN NAA10 NF2 NRXN3 PAK3 PAX3 PCDHB16 PKP1 PNISR PPP1R9A PRDM5 PROX1 RAB3C RAPGEF2 RBMS3 RIPK4 RLIM
RNF111 RPP14 SBNO1 SFXN5 SLC16A7 SLC25A21 SMARCA1 SMARCA4 SMC1A SPTSSA SRSF7 STXBP6 TENT4B TMEM117 TMPRSS11F UPF3B VEZT XIAP ZMAT3 ZNF618
